Phenotype: decreased metacarpal bone number
Species: Mus musculus
Database: Mouse Genome Informatics, Mammalian Phenotype annotations of single-gene genotypes
Description: reduced number of the five bones of the forepaws/hands that articulate proximally with the carpal bones and distally with the phalanges
Identifier: MP:0004636
Synonyms: decreased number of metacarpal bones
Parent terms: is a abnormal metacarpal bone morphology

Genes whose perturbation gives this phenotype (1):
- Hoxd13 (homeobox D13): Hoxd13<spdh>/Hoxd13<spdh> PMID:9580668
